# transaminase activity

Organism: Homo sapiens
Source: Gene Ontology annotations
Aspect: molecular function
Evidence codes: IBA biological aspect of ancestor; IDA direct assay; IEA electronic annotation

Catalysis of the transfer of an amino group to an acceptor, usually a 2-oxo acid.

Genes annotated directly (3):
- ACCS (1-aminocyclopropane-1-carboxylate synthase homolog (inactive)): enables, IBA
- ACCSL (1-aminocyclopropane-1-carboxylate synthase homolog (inactive) like): enables, IBA
- AGXT (alanine--glyoxylate aminotransferase): enables, IDA (has input L-cysteine; has input L-alanine) PMID:18492492; IDA PMID:20133649

Genes annotated directly: enables, IEA (8):
- GPT (glutamic--pyruvic transaminase)
- AADAT (aminoadipate aminotransferase)
- OAT (ornithine aminotransferase)
- GOT1 (glutamic-oxaloacetic transaminase 1)
- GOT1L1 (glutamic-oxaloacetic transaminase 1 like 1)
- GOT2 (glutamic-oxaloacetic transaminase 2)
- GPT2 (glutamic--pyruvic transaminase 2)
- TAT (tyrosine aminotransferase)

Further genes annotated to more specific terms (11):
CISD1, AGXT2, BCAT1, MGAT4A, PSAT1, GFPT1, KYAT1, KYAT3, BCAT2, GFPT2, ABAT

Identifier: GO:0008483
Synonyms: aminotransferase activity
Parent terms: is a transferase activity, transferring nitrogenous groups
Child terms with annotated genes: L-ornithine transaminase activity (1); O-phospho-L-serine:2-oxoglutarate transaminase activity (1); L-kynurenine:2-oxoglutarate transaminase activity (4); 4-aminobutyrate:2-oxoglutarate transaminase activity (1); (S)-3-amino-2-methylpropionate:2-oxoglutarate transaminase activity (1); (R)-3-amino-2-methylpropionate:pyruvate transaminase activity (1); L-kynurenine:glyoxylate transaminase activity (2); L-2-aminoadipate:2-oxoglutarate transaminase activity (1); (2S)-2-aminobutanoate:2-oxoglutarate transaminase activity (1); amino acid transaminase activity (17)
